Organism: Xenopus laevis
Source: Gene Ontology annotations
Aspect: molecular function
Evidence codes: IEA electronic annotation

Genes annotated directly (1):
- ids.L (iduronate 2-sulfatase L homeolog): enables, IEA

GO term: iduronate-2-sulfatase activity
Catalysis of the hydrolysis of the 2-sulfate groups of the L-iduronate 2-sulfate units of dermatan sulfate, heparan sulfate and heparin.
Identifier: GO:0004423
Synonyms: iduronate-2-sulphatase activity
Parent terms: is a sulfuric ester hydrolase activity
